Organism: Homo sapiens
Source: ChEA3 tissue library, muscle
Content: genes co-expressed with the factor in samples of this tissue

Co-expressed genes (300):
PPIL4, KIAA1586, CYP20A1, TRMT11, SCFD1, TVP23C, RPS27L, LSM8, PDCD10, PPIL3, SMIM7, DRC9, THUMPD2, MAGOHB, SRP19, SPAG16, RP11-705C15.2, PIBF1, CCNC, IFT88, ZNF350, ERCC8, RP11-8L18.2, OSTCP1, ZNG1E,
FRG1CP, RFC1, CEP57L1, CFAP300, CFAP36, TMEM14A, CRYZL1, DERL2, CSTA, CTD-2301A4.3, DCTN6, NEK1, DUSP11, CTC-209L16.1, AC092798.2, NDUFC2-KCTD14, MITD1, RP11-139K1.2, HSF2BP, CTD-3236F5.1, RPL3P8, HDAC8, TSLIG1, AC017080.1, RPL7P16,
BBIP1, RP3-476K8.4, AC005480.1, RP11-7F17.1, IFT25, RP11-267J23.1, RP11-692N5.2, RSRC1, C5orf46, CTB-88F18.3, RPS6KA6, RP11-234A1.1, RPL5P8, RP11-570G20.1, RPL12P15, RPS18P6, RP11-383G10.3, RP11-466F5.3, RP11-118F2.2, RPL21P131, AC017079.4, RP11-454H13.1, RPS15AP11, RP11-30K9.1, RP11-214O14.1,
CTD-2061E19.1, RP11-346C16.4, RPL34P18, AC006445.7, RPL21P5, RPL21P4, IFT74, RP11-151F5.2, RPL7P51, RP4-612B18.1, RPL26P19, ZBTB8OSP2, COMMD6, RPS19P3, RP11-466F5.9, AC093142.2, RP11-471B18.1, RP11-48B14.1, RP11-244J10.1, RP11-452N17.1, INIP, RP11-34P1.2, RPL21P8, RP11-247I13.3, RP3-393E18.1,
AC006386.1, AC012005.1, FTLP3, RP11-466H18.1, RPL21P10, CENPS-CORT, PSTK, RPL35P9, RPL12P1, LY96, ZNF669, SUMO4, RPLP1P11, RPL3P4, TMA16, RP11-203F10.6, RPL34P31, PSMC1P5, RP11-133K1.1, RP1-40G4P.1, RPL3P1, RP11-120J4.1, RPL7P24, RP11-112J1.1, RP1-228H13.1,
TXNP6, RPL23AP38, OFD1, SDCCAG8, RP3-423B22.5, RP11-613M5.2, RPL21P44, CKLF, RPL34P34, CTB-1048E9.7, TASP1, RP3-406A7.3, FTLP2, AC005262.4, RP1-182O16.1, AC104978.1, RP11-134K1.2, RPS18P12, RP11-353H3.1, RP11-296O14.1, CTD-3035D6.1, YAE1, RP11-445N18.3, RP11-289K10.1, RP11-9D8.1,
MRPS36P1, ZCCHC7, RPL21P126, RP1-249H1.3, EAPP, UBE2W, RPL18AP3, CTD-2287O16.1, RP11-314A20.1, RARS2, ANAPC10, NACA3P, CTC-232P5.4, RPL6P27, EEF1A1P41, EVI5, RP11-458F8.3, CASP6, RP11-169K16.8, DNAJC19P9, RPL21P33, RP11-389O22.4, RPL34P27, RP11-26H16.1, RP11-77G22.2,
RPL34P6, RPL31P3, CLHC1, RPS12P26, RP11-405L18.4, IFT43, RP11-25I15.1, EXOSC1, AC006461.2, RP11-112N23.1, RPS26P31, AC090602.2, RPS18P13, RP11-336N8.3, RPS12P23, RPL12P12, RPL21P7, RPL26L1, RP4-612B15.2, RP11-546B8.5, RPL12P17, AC004453.8, RP11-216N21.2, RP11-560I19.2, RP13-235E23.1,
RP11-416H1.1, TMEM138, SREK1IP1, RPL7P61, RPL3P3, AC020983.5, TRNT1, RP11-134E15.2, RPL36AP40, RP11-624L12.1, RP11-330L19.2, GTF2H2, RP11-496H15.2, RP1-102E24.1, SF3B6, RPL19P21, RP1-140J1.4, RP11-20O24.1, RPL21P122, RP11-94D20.1, PPWD1, RPL21P18, RP1-181J22.1, RP11-83M16.3, AC009414.1,
RP11-235D19.2, RP11-175B9.3, RPL34, THOC1, RP11-422P24.9, MED31, DNAJC25-GNG10, RP11-448G4.2, RPL3P7, AC009474.2, ZNF544, RP11-543P15.1, SH3YL1, NACA2, FAM229B, RPL3P6, RP11-85G20.2, RPS27P23, RP11-572P18.1, LCA5, POP5, RP4-800G7.1, PDCL, RPS13P2, COMMD2,
RPL15P3, COX6B1P4, RPL17P25, AC092155.1, RP11-159H3.1, AC009362.2, DYNLT2B, MYL12BP3, MBIP, RP11-347C18.1, TECRP1, RP11-179H18.5, FAM133DP, SRFBP1, RPL35P4, AC002075.4, RPL21P111, POGLUT1, C8orf48, LRRC69, DTWD1, RP11-586D5.3, RP11-305M3.2, AC144530.1, ATG12,
CTB-2L9.1, CFDP1, AC025750.5, ZNF880, RPS27AP3, RP11-10G12.1, RPL32P26, RP11-220D10.1, AC096649.1, DGUOK, RP11-100N21.1, CFAP96, TMSB4X, RPL21P41, SEC61G, RPL35AP33, NPM1P40, RPS4XP22, C2orf76, RP11-569A2.2, BTBD10, RPL34P26, RPL17P22, RPS27AP2, RPL12P11

Transcription factor: ZNF226 (zinc finger protein 226)
